Taxus brevifolia: curated Gene Ontology annotations
Source: UniProt-GOA
Evidence codes: IDA direct assay; ISS sequence or structural similarity

chloroplast (cellular component, GO:0009507)
- TDC1 (Taxadiene synthase): located in, ISS

taxadiene synthase activity (molecular function, GO:0050553)
- TDC1: enables, IDA PMID:7574719

paclitaxel biosynthetic process (biological process, GO:0042617)
- TDC1: involved in, IDA PMID:7574719
